Organism: Homo sapiens
Source: ChEA3 tissue library, colon
Content: genes co-expressed with the factor in samples of this tissue

Co-expressed genes (300):
AC073065.3, GRAMD4P3, RP11-153I24.5, LRRC57, RP11-536C10.3, MROH7, IGHVII-30-43, GEMIN6, ZNF665, AL136097.1, RP11-208P4.1, CA5A, PACRGL, C15orf40, KCNJ6, ZNF585B, ZNF70, REXO1L1P, CDHR4, ZBTB8A, TARM1, BTBD19, PGM5P2, TAF8, BORCS8,
RP11-124D2.7, ZNF347, XPNPEP3, RP4-701O16.5, RP11-566K19.12, LDHBP1, ASTN2, ZNF66, GABPB2, ZBTB25, CTD-2521M24.4, BOLL, ZNF793, RP11-331G2.6, FUT8, PCDH11Y, DNAJC5B, RIMS2, RP11-814E24.1, RP11-570L14.1, METTL21A, ZNF490, C5AR2, TRIM72, E2F3P2,
YIPF4, MYT1L, TBC1D8B, KPNA5, ADAMTSL3, ZNF506, WDR31, RPS6KA5, ZNF554, IRGQ, ZNF90, DIRAS2, SFI1, CFAP54, CRX, CFAP97D1, MAB21L3, BLOC1S6, ZNF283, TMEM45A, HELB, GATD1, AGO3, TRIM16L, SLC35E3,
ZNF567, BBS5, RP11-47I22.4, SEPTIN7P2, TMEM192, PNPT1, ZNF766, AL354828.1, ZNF426, RP11-307A17.2, AC110926.4, AC005176.2, KIAA1328, ZBTB8B, STAC2, RP11-804M7.1, ZNF850, TMEM212, AC111200.2, MTFMT, MYLK3, AC079753.4, NEDD4, AC004813.1, TMEM182,
PCSK5, ANKLE2, DNAAF1, ZNF26, HAP1, RP11-192H23.4, CNKSR3, MAP1LC3C, HLA-V, CTC-539A10.7, RILPL2, HNRNPA1P40, SAG, ZNF431, ZSCAN22, FEM1A, ARIH2OS, AP1M1, TSPAN10, PCDHGA6, RP11-536C10.21, WDPCP, NKAP, HEMK1, FAM221A,
ZNF8, SCAI, SFT2D2, IAPP, ATXN3, ZNF383, SLC60A2, USP33, RP11-10O17.1, EBPL, SLC27A5, CYP3A43, USP17L11, TBXA2R, AS3MT, INGX, CCDC90B, AC008565.1, MTND2P12, SHISA9, FBXL18, SVOP, ZNF726, TRIM41, GOLGA6L22,
ZNF713, FSIP2, AC109486.1, PRSS27, AC019109.1, CTRC, TRIM73, HMGB1P39, PSMD9, LCA5L, RNF115, METTL2B, LRCH3, ODF2L, SPACA9, IGHVII-44-3, LYRM4, HOGA1, ELOCP33, MGC2752, HHLA1, ZDHHC24, ELMOD1, ASB3, MTO1,
CEACAM22P, SOD2, AF111168.1, GTF2IRD2, CCDC150, LRMDA, RP11-586D19.1, P2RX5-TAX1BP3, ARL10, MIR9-1HG, TRUB2, GFOD2, MORC4, NME7, FLG2, SLC36A2, ZNF791, XKR4, SLC26A8, ZNF543, RP11-270M14.1, RPS6P20, CFAP74, FTO, DHODH,
CTC-281F24.3, NPFFR1, ABCA13, RNFT2, LAMB4, TMEM145, TMEM120B, SPMIP5, AC017081.1, AC017081.3, KLK2, ATP9B, PGBD4, ZNF382, CCNB3P1, ZNF7, C12orf76, TPRX1, SKA1, FAM153CP, MLANA, CCDC125, SYT5, KCNG4, SH2D3A,
WTIP, PRXL2C, ATCAY, FBXO43, ZNF527, ZNF843, RPP14, NOL9, ORAI2, PRR19, ZNF101, CCR4, ARHGAP42P4, RIPPLY3, ZNF765, FAM228B, LTBR, AC025335.1, RNF222, KRT26, SBF2, HYPK, CCDC122, MPV17L, SKINT1L,
RP11-15G8.1, DNTTIP2, DNAJC10, ZNF157, SPACA6, DAND5, TBC1D32, PABIR3, KLF2P4, CYSLTR1, ZNF724, CCDC158, DNAL1, USP8, ST3GAL2, MSH5, DFFA, CA5B, C2orf81, CHST12, TCF23, KCNE4, MORN3, RP11-624J6.2, ATP6V0A2,
ZNF639, HERC2P8, SYNPO2L, HNRNPA1P54, NR1I3, RP1-296G17.3, RASGRP3, RP11-77H9.1, ZCCHC8, KCNK6, CCL5, AC074019.2, IMPG2, ZNF677, HTN3, ODAPH, LIN28A, RP11-231P20.2, NIFKP4, ZNF445, XXBAC-BCX105G6.12, TMEM266, RPAP2, TMEM116, ZNF788P

Transcription factor: ZNF556 (zinc finger protein 556)
